Organism: Homo sapiens
Source: TFLink, small-scale evidence

Targets (2):
- HEY1 (hes related family bHLH transcription factor with YRPW motif 1): chromatin immunoprecipitation assay, inferred by curator [ReMap, TFactS_via_DoRothea]; PMID 22761861, 29126285, 14739937
- ID3 (inhibitor of DNA binding 3): chromatin immunoprecipitation assay, inferred by curator [GTRD, KEGG_via_DoRothEA, ReMap, TFactS_via_DoRothea]; PMID 29126285, 27899662, 22761861, 27924024, 21056086

Transcription factor: SMAD5 (SMAD family member 5)
